Organism: Homo sapiens
Source: miEAA, GO Annotations indirect mature

microRNAs (14):
- hsa-miR-7154-5p
- hsa-miR-7106-3p
- hsa-miR-4659a-3p
- hsa-miR-125b-5p
- hsa-miR-5702
- hsa-miR-6887-3p
- hsa-miR-4286
- hsa-miR-186-3p
- hsa-miR-335-5p
- hsa-miR-4778-3p
- hsa-miR-433-3p
- hsa-miR-4659b-3p
- hsa-miR-937-5p
- hsa-miR-6885-3p

microRNA set: sensory perception of salty taste (GO:0050914)
